# basointermediate isthmic reticular formation

Organism: Mus musculus (genes given as human orthologs)
Source: Harmonizome dataset Allen Brain Atlas Adult Mouse Brain Tissue Gene Expression Profiles
Set type: tissue
Association: gene-tissue associations by differential expression of gene across tissues
Measurement: gene expression by in situ hybridization

High expression (343):
TEDDM1 MBD5 PALS1 GLTPD2 RIGI PAQR5 PTGER2 KLHL18 BLOC1S6 GALNT4 SLC37A2 MOB3A GLYCTK MANSC4 PLCXD3 ASB1 ARMCX6 EXD1 BBS5 AGTR2 USPL1 SLC35F4 PAFAH1B3 HPF1 WDR75
TSHR RPUSD4 BCL2 COLGALT2 CHIC2 SLC10A2 SELE CCDC89 SEC24A SLC23A3 GRK4 RRAGA MMP23B MOS KIF3A MRPL22 NOPCHAP1 PCDHB5 CLPTM1L ZNF384 DBX1 TEX35 CYP2F1 BLOC1S5 GML
FAM169A TEKTL1 CAMP SLC46A2 LRRC69 NANOS3 RIDA NLRP6 SLC9B2 EFCAB11 CD3G RBPJ CAND1 DNAJC9 DNAJA3 EEF1A1 GPR20 CSRP3 PMS1 CLRN3 MIF ARMC6 SORD RPL12 MYOF
LIX1 IFNG TRMO LMLN PGGHG SCIN NDUFAF2 FOXA1 DDX3X LARP4 FTH1 PCDH9 CRBN KRT4 ANXA10 SPEM1 TRIM7 DDX56 PMEL EEF1E1 SLC6A3 CEP43 CCDC158 GNPDA2 NR1I3
CDC6 ERCC6L SLC18A2 PSMB9 LAMTOR4 PDILT SV2A CHRNB3 TEFM TMEM208 CNST MCEMP1 HAUS2 SLC35G2 SPSB2 ADPRM TMEM65 PTTG1 SLC40A1 ALDH1A1 EVA1C HEXIM2 EN1 CYP2S1 TONSL
RAB3A NTSR1 CFAP95 DNAJC1 SNRNP48 SAT2 BRCA2 VHL RAD1 PRSS36 LLGL1 PAX5 PIGL SPN GTF3C6 ABRA MISO1 EPG5 MAPK8IP1 USP18 NBEAL2 CHCHD2 TRAF3 CLEC5A GUCY2C
TTF2 UTP14C APOL2 TEKT4 PTCD2 CCDC18 PRDX2 LRRC61 G6PC3 TTC23L CAPN15 WDR25 STAT2 TMPRSS12 CDCP1 ZCWPW2 TNKS COXFA4L3 PHKG2 XPO4 IL17D SLC7A13 NPAS1 KCNS3 IGSF23
ICE2 ARHGEF11 ZNF169 SPRTN CETN1 FOXA2 PANX1 ZNF558 BBS4 VIPR2 LDAH NEB TMC1 CASP9 KCND3 ZNF665 SLC4A9 CAND2 AFG2A ENO3 MIX23 ZCRB1 PPARGC1A TMTC3 SLC39A4
TAF4 ATG16L1 KANK4 ATG4B TEX38 MRGBP ALDH5A1 COQ5 IL27RA IARS2 CACTIN COPS5 KLHL29 PAN2 MICOS10 NECAP1 PRKDC ANKRD34B TXNRD1 S100A9 NUDT18 CCDC51 CCDC93 TMEM154 BCL2L1
POGLUT2 WASF3 GALC RIPK3 DNAAF2 PODNL1 IGSF10 TIMM10 AZIN2 METTL16 TAOK3 TFAP2D LRRC3B PEX13 COPZ2 SUSD1 PITRM1 FYTTD1 NAPSA MID1 RLIM INSC HSPA9 ABCG8 ACP1
MTOR ERAP1 RHOF SYCE2 ATRAID GLB1 MKRN3 PPARA PCDHB16 SLC30A5 TAGLN3 ALDH1L1 SLC10A4 CXCL2 ZNF395 IFFO2 TDRP KLHL9 CD300LG FRMD8 PRKRA FSIP2 UQCRFS1 CRYBG2 ATP5MJ
PJVK EHF NT5E DCAF11 WARS2 DPM2 STAT6 BPNT1 RRAGC ZNF551 SHD PARM1 AMTN THADA SEPTIN3 PLIN3 LRRCC1 DNAI1 HDAC9 CCDC63 RIN3 TIMCC SLC6A15 CD48 DLX4
CALR3 C9orf72 CHAF1A ASPA ZNF707 ELAVL2 MYL2 HYAL2 INVS SHKBP1 NDUFAB1 DDX11 CTPS2 ATAD2B ASB14 SPDEF PPP1CB TUBA3E DCP1B UBE2V2 NDUFA1 MS4A8 CRYGN COASY CCDC124
ZNF655 SYNGR2 IL33R PIGB PIGY OARD1 DNPEP MYOM2 GSDME TVP23A ZBTB34 MOBP ARL6IP1 DDC DNLZ LRRC24 OMD SLC39A13

Low expression (276):
SERPINB9, MZF1, INSRR, COX7A1, CTDSP1, MNMIP1, SLC46A1, HK3, DPEP1, FNDC3B, SSMEM1, HOXB3, MRC2, AXIN2, KMO, SLC66A1, SH3TC1, ARID5A, RELN, PP2D1, HS1BP3, MYBPC2, CFAP96, P2RY1, CNOT4,
FRMD6, FBXO6, SPIC, MAFB, SLC16A7, MYH3, PLPPR1, OR1D2, TCEANC, ZIC1, DCTPP1, B3GNT2, CENPI, TXNDC2, SP7, IL2RB, DRC5, SLC68A1, MAML3, MMP2, FOXO1, LPAR5, COL8A2, GBP5, C6orf15,
TTR, MMP25, STON1, NECAP2, ALKBH1, SUSD6, ANKDD1B, SLC46A3, EIF4EBP1, CFAP44, RAB3D, PIWIL4, SKA1, ADH1C, MORN5, GRAP, FAM110D, PRR23A, C8orf74, PLA2G2D, RNF169, ELK3, MYOZ1, NMU, CLDN10,
SULT1B1, DCPH1, PARP9, SDC4, ADAMTS20, PCDHGB2, PLEK, CPLX4, CNOT8, STOML3, PIK3R1, SLC30A1, PIEZO2, TTC16, SSC4D, BCL2L11, SNRNP200, PCDHGA6, UGT2B10, SPTLC3, LRRC30, SSTR5, PIP5K1B, RDH5, CA5B,
MAGT1, QRFP, PFKFB4, GKN2, CCNG1, ADAM11, SYCP1, PTH, TM4SF4, UGT2B7, PLEKHF1, B3GNT3, PLSCR4, DDX3Y, HYAL3, IRF5, SLC22A6, CD177, TP73, TICAM2, PXK, MUC13, ESPNL, HLF, IL18,
EGFR, PCDHGA1, PNP, SLC4A1, CD28, ITGB3BP, GSTM5, CFAP141, HOXC12, FKBP5, HEATR6, SHBG, DYRK1B, REM2, FLI1, RSPO2, CPPED1, TNRC18, EIF4EBP2, MCM6, ACP3, MTR, MYL12B, CRYM, HES5,
KRT39, PDZRN3, TGFB1I1, UQCC6, MMP28, YAE1, PRKCD, NXNL2, CCDC121, ZNF148, C5AR1, SKAP1, TRPM8, VASH1, KLK10, LIMA1, P2RX2, NLRP2, CDKN2AIP, RAD54B, COL4A3, RNF2, KRT24, ZBTB22, SOCS6,
MCOLN3, SACK1A, ANKRD13C, F10, MSTN, CATSPER1, LCN8, L3MBTL3, CFAP54, PTPN4, ARHGAP31, CA13, MTHFS, SH2D1A, UBQLN3, ADAMTS8, S100A13, GCFC2, CAPG, AP5B1, GPR15, SLURP1, ADAT2, MAP3K21, FBXO47,
CRISPLD1, OR51A7, CALHM4, SYNPO2L, FOXR1, HIGD1C, MEIOB, PPP1R14D, MEFV, CLDN19, TMEM100, MUC15, SERPINA10, CDT1, HOXA3, SLC39A8, FMN1, ZNF496, CENPE, SPAG8, ISLR, PSMD8, GALR3, CD36, VEGFC,
CDX2, EFHC1, ATP10B, KCNU1, PHEX, HIPK3, TEX55, CACFD1, KDM8, MAJIN, HOXD13, TMEM202, EXPH5, ANTXR2, POP1, KCNIP2, BAG4, DHTKD1, ZNF22, TMED6, UCMA, ARPP21, TREX2, MDFIC, SPMIP8,
USP28, PPIL6, IQCF5, FADD, OBP2B, CD84, C19orf67, ZNF438, DDX6, RCC1, DHX33, KIF11, PLEC, EYA1, OR2T1, BRPF3, CA12, GLDC, KIF4A, HIC1, OPRD1, THAP2, FRZB, COG4, LUM,
AQP2
